Set: PMC2820080__F5
Species: Homo sapiens
Database: Harmonizome dataset PFOCR Pathway Figure Associations 2024
Description: Transcriptome Profiles of Carcinoma-in-Situ and Invasive Non-Small Cell Lung Cancer as Revealed by SAGE (Pathway Figure Optical Character Recognition, )
Study: PMC2820080
Link: https://pfocr.wikipathways.org/figures/PMC2820080__F5.html
Set type: pathway
Association: protein-pathway associations extracted from figures in published literature
Measurement: association by literature curation

Genes (8):
- ECE2 (endothelin converting enzyme 2)
- PC (pyruvate carboxylase)
- ALDOC (aldolase, fructose-bisphosphate C)
- PSMD2 (proteasome 26S subunit ubiquitin receptor, non-ATPase 2)
- PLAT (plasminogen activator, tissue type)
- RARRES2 (retinoic acid receptor responder 2)
- PHYHIP (phytanoyl-CoA 2-hydroxylase interacting protein)
- IDS (iduronate 2-sulfatase)
